ATPase activator activity
Sus scrofa, Gene Ontology annotations

Binds to and increases the activity of an ATP hydrolysis activity.

Identifier: GO:0001671
Synonyms: ATPase stimulator activity
Parent terms: is a molecular function activator activity
Aspect: molecular function
Evidence codes: IBA biological aspect of ancestor; IDA direct assay; IEA electronic annotation; IGI genetic interaction

Genes annotated directly (3):
- AHSA1 (activator of HSP90 ATPase activity 1): enables, IEA; IBA
- AHSA2 (activator of HSP90 ATPase homolog 2): enables, IEA; IBA
- ATP1B1 (ATPase Na+/K+ transporting subunit beta 1): enables, IGI with UniProtKB:P05023 (has input ATP1A1) PMID:18052210; IDA (occurs in kidney outer medulla cell; occurs in renal medulla; occurs in sodium:potassium-exchanging ATPase complex; part of positive regulation of P-type sodium:potassium-exchanging transporter activity; has input ATP1A1) PMID:18075585; IBA; IEA

Genes annotated directly: enables, IEA (6):
- DNAJB1 (DnaJ heat shock protein family (Hsp40) member B1)
- DNAJB4 (DnaJ heat shock protein family (Hsp40) member B4)
- GTF2H4 (general transcription factor IIH subunit 4)
- HSCB (HscB mitochondrial iron-sulfur cluster cochaperone)
- TOR1AIP1 (torsin 1A interacting protein 1)
- TOR1AIP2 (torsin 1A interacting protein 2)

Genes annotated directly: enables, IBA (7):
- DNAJC19 (DnaJ heat shock protein family (Hsp40) member C19)
- DNAJA4 (DnaJ heat shock protein family (Hsp40) member A4)
- ATP1B3 (ATPase Na+/K+ transporting subunit beta 3)
- DNAJC15 (DnaJ heat shock protein family (Hsp40) member C15)
- A0A287AXL4
- ATP4B (ATPase H+/K+ transporting subunit beta)
- DNAJC24 (DnaJ heat shock protein family (Hsp40) member C24)

Genes annotated directly: enables, IBA; IEA (4):
- ATP1B2 (ATPase Na+/K+ transporting subunit beta 2)
- NKRF (NFKB repressing factor)
- DNAJA2 (DnaJ heat shock protein family (Hsp40) member A2)
- DNAJA1 (DnaJ heat shock protein family (Hsp40) member A1)
